GO term: nuclear membrane biogenesis
Species: Drosophila melanogaster
Database: Gene Ontology annotations
Description: The process in which a nuclear membrane is synthesized, aggregates, and bonds together.
Identifier: GO:0101025
Parent terms: is a membrane biogenesis; part of nuclear membrane organization
Aspect: biological process
Evidence codes: IEP expression pattern

Genes annotated directly (3):
- Cnep1r1 (CTD nuclear envelope phosphatase 1 regulatory subunit 1): acts upstream of, IEP PMID:34313336
- Dd (Dullard): acts upstream of, IEP PMID:34313336
- Lpin (Lipin): involved in, IEP PMID:34313336
